Organism: Homo sapiens
Source: Harmonizome
Statements describing functions of genes distilled from biomedical publications

ATRX, CHGA, CHGB, PTEN, TP53 (chgb; chromogranin B. This gene encodes a tyrosine-sulfated secretory protein abundant in peptidergic endocrine cells and neurons. This protein may serve as a precursor for regulatory peptides. [provided by RefSeq, Jan 2009] (NCBI Entrez Gene Database, 1114))
ABCA12, ALOX12B, ALOXE3 (nonbullous)
FSHR, ING2, NR1I2, PRNP, TP53 (iatrogenic)
LCMT1, MAPT, PPME1, PPP2CA, PTPA, TIPRL (lcmt1; leucine carboxyl methyltransferase 1. LCMT1 catalyzes the methylation of the carboxyl group of the C-terminal leucine residue (leu309) of the catalytic subunit of protein phosphatase-2A (PPP2CA; MIM 176915) (De Baere et al., 1999 [PubMed 10600115]).[supplied by OMIM, Mar 2008] (NCBI Entrez Gene Database, 51451))
A2M, MAPT, MKI67, NUCLEOLIN, TARDBP (argyrophilic)
ABCB1, ASS1, CALCA, GPX2, IFNA1, NPPB (weaning)
MIR450B, TGFB1 (mir450b5p)
EGR1, PCYT2 (pcyt2; phosphate cytidylyltransferase 2, ethanolamine. This gene encodes an enzyme that catalyzes the formation of CDP-ethanolamine from CTP and phosphoethanolamine in the Kennedy pathway of phospholipid synthesis. Alternative splicing results in multiple transcript variants. [provided by RefSeq, May 2010] (NCBI Entrez Gene Database, 5833))
CTNS, KDELR1, MPDU1 (cystinosin; Catalysis of the transfer of cystine from one side of a membrane to the other, up its concentration gradient. The transporter binds the solute and undergoes a series of conformational changes. Transport works equally well in either direction and is driven by a chemiosmotic source of energy. Chemiosmotic sources of energy include uniport, symport or antiport. (Gene Ontology, GO_0015328))
CCNE1, MIR151A (mirna151)
NR3C2, WNK4 (hyperkalemia; An abnormally increased potassium concentration in the blood. (Human Phenotype Ontology, HP_0002153))
KLK3, SERPINA1, SERPINA3 (psaact)
MIR1290, MIR584 (mirna1290)
FGF10, FGF2, FGFR2, RUNX2 (apert)
DLX3, TP63 (p63associated)
MIR193B, MIR365A (mir193b365a)
CSF2, MMP7, MMP9, S100A7, TNF (trichiasis; Inversion and rubbing of the eyelashes against the globe of the eye. (Human Phenotype Ontology, HP_0001128))
PSCA, UPK1A, UPK1B, UPK2, UPK3A (uroplakin)
EBP, KCNA3, VKORC1 (emopamil)
CCNJ, CSNK2A1, ENPEP, MEGF9, MIR125B2 (enpep; glutamyl aminopeptidase (aminopeptidase A).  (NCBI Entrez Gene Database, 2028))
CDH1, ERBB2, NHEJ1, NUP98 (cohesive)
ADAMTS13, JAK2, MIR24-1, MIR27A, NT5E, XDH (noncirrhotic)
MLX, MLXIP, TXNIP (mondoa)
GSTT1, PRSS3, PSEN1, SERPINA1 (pittsburgh)
PGR, PRNP (opinion)
GSTO1, MMP9 (willis)
BIRC5, CDC25C, MAPK1, MAPK3 (t48)
E2F1, KRT14, KRT8, MIR143, MIR205, VEGFA (mirna205)
GIPC1, GIPC2, GIPC3, RECK (gipc1; GIPC PDZ domain containing family, member 1. GIPC1 is a scaffolding protein that regulates cell surface receptor expression and trafficking (Lee et al., 2008 [PubMed 18775991]).[supplied by OMIM, Apr 2009] (NCBI Entrez Gene Database, 10755))
CDKN1A, RAD54B, S100A11 (p21based)

Collection: GeneRIF Biological Term Annotations
